GO term: regulation of protein localization to cell leading edge
Species: Bos taurus
Database: Gene Ontology annotations
Description: Any process that modulates the frequency, rate or extent of protein localization to cell leading edge.
Identifier: GO:1905871
Synonyms: regulation of protein localisation in cell leading edge; regulation of protein localisation to cell leading edge; regulation of protein localization in cell leading edge
Parent terms: is a regulation of protein localization
Regulates: regulates protein localization to cell leading edge
Child terms with annotated genes: negative regulation of protein localization to cell leading edge (1)
Aspect: biological process
Evidence codes: IEA electronic annotation

Genes annotated directly (1):
- EDNRA (endothelin receptor type A): involved in, IEA

Further genes annotated to more specific terms (1):
RIPOR2
